Organism: Mus musculus
Source: Gene Ontology annotations
Aspect: biological process
Evidence codes: IBA biological aspect of ancestor; IDA direct assay; IEA electronic annotation; IMP mutant phenotype; ISO sequence orthology; ISS sequence or structural similarity

Genes annotated directly (18):
- Adm (adrenomedullin): involved in, ISO
- Akr1d1 (aldo-keto reductase family 1, member D1): involved in, IBA; IEA; ISO
- Chst10 (carbohydrate sulfotransferase 10): involved in, IEA; ISO
- Cyp19a1 (cytochrome P450, family 19, subfamily a, polypeptide 1): acts upstream of or within, IMP (occurs in serum) PMID:11356695 | involved in, ISO; IEA
- Dhrs9 (dehydrogenase/reductase 9): involved in, IEA; ISO
- Esr1 (estrogen receptor 1 (alpha)): acts upstream of or within, IMP (occurs in serum) PMID:18755802
- Hsd17b10 (hydroxysteroid (17-beta) dehydrogenase 10): involved in, ISS; IBA; ISO
- Hsd17b2 (hydroxysteroid (17-beta) dehydrogenase 2): involved in, ISS; IEA; ISO
- Hsd17b4 (hydroxysteroid (17-beta) dehydrogenase 4): involved in, IEA; ISO
- Hsd17b7 (hydroxysteroid (17-beta) dehydrogenase 7): involved in, IDA PMID:12732193; IEA; ISO
- Hsd17b8 (hydroxysteroid 17-beta dehydrogenase 8): acts upstream of or within, IDA PMID:9712896
- Inhba (inhibin beta-A): acts upstream of or within, IMP PMID:32274496; IMP PMID:32954300
- Plekha1 (pleckstrin homology domain containing A1): acts upstream of or within, IMP PMID:19056881
- Sgpl1 (sphingosine phosphate lyase 1): acts upstream of or within, IMP PMID:19056881
- Shh (sonic hedgehog signaling molecule): acts upstream of or within, IMP PMID:15013801
- Srd5a1 (steroid 5 alpha-reductase 1): involved in, ISO
- Srd5a2 (steroid 5 alpha-reductase 2): involved in, ISO; IEA
- Tiparp (TCDD-inducible poly(ADP-ribose) polymerase): acts upstream of or within, IMP PMID:19056881

Further genes annotated to more specific terms (18):
- Akr1c14 (aldo-keto reductase family 1, member C14)
- Cyp17a1 (cytochrome P450, family 17, subfamily a, polypeptide 1)
- Hsd17b11 (hydroxysteroid (17-beta) dehydrogenase 11)
- Hsd17b12 (hydroxysteroid (17-beta) dehydrogenase 12)
- Hsd17b3 (hydroxysteroid (17-beta) dehydrogenase 3)
- Hsd3b1 (hydroxy-delta-5-steroid dehydrogenase, 3 beta- and steroid delta-isomerase 1)
- Hsd3b2 (hydroxy-delta-5-steroid dehydrogenase, 3 beta- and steroid delta-isomerase 2)
- Hsd3b3 (hydroxy-delta-5-steroid dehydrogenase, 3 beta- and steroid delta-isomerase 3)
- Hsd3b6 (hydroxy-delta-5-steroid dehydrogenase, 3 beta- and steroid delta-isomerase 6)
- Hsdl1 (hydroxysteroid dehydrogenase like 1)
- Med1 (mediator complex subunit 1)
- Rdh1 (retinol dehydrogenase 1 (all trans))
- Rdh16 (retinol dehydrogenase 16)
- Rdh16f2 (RDH16 family member 2)
- Rdh19 (retinol dehydrogenase 19)
- Rdh9 (retinol dehydrogenase 9)
- Scarb1 (scavenger receptor class B, member 1)
- Spp1 (secreted phosphoprotein 1)

GO term: androgen metabolic process
The chemical reactions and pathways involving androgens, C19 steroid hormones that can stimulate the development of male sexual characteristics.
Identifier: GO:0008209
Synonyms: androgen metabolism
Parent terms: is a steroid metabolic process; is a hormone metabolic process
Child terms with annotated genes: androgen biosynthetic process (19); androgen catabolic process (5)
